Set: PMC7136968-EMMM-12-e11466-s004.xlsx-GeneSets-CAF Down - Oral Dysplasia CAF Vs Oral Fb - GSE38517
Species: Homo sapiens
Database: Enrichr library Rummagene signatures
Study: PMC7136968, GSE38517
Set type: gene sets mined from supplementary tables of open-access papers
Resource: https://rummagene.com/

Labelled down (141):
ABCD3 ABL2 ADAMTS6 ADORA2B ALG13 APOLD1 ARHGEF28 ARPC1B ASPH ATXN1 AURKA AVL9 BAX BCOR BIRC3 BMAL2 C1QTNF1 CABLES1 CASP1 CDC25A CDK7 CFLAR CHEK2 CKS2 CLDN1
CNOT3 COCH CORIN CPED1 CROT CSTF3 CTSZ CTTN DGKE DIAPH3 DLST DNER DOCK4 DPF3 DUSP4 EHD3 EIF2B2 ELL ENC1 ESM1 EXOC2 FAH FGD4 FOXL1 FRMD4A
FSTL5 GBP5 GJC1 GPD1L GPR39 GSPT1 H2AJ HHEX HSBP1L1 IL12A IQGAP3 ISM1 ITGA8 KLHL5 KREMEN1 LANCL2 LPAR1 LY6K MACROH2A2 MAOA MAP2K3 MCOLN2 MCOLN3 MMP3 MNAT1
MOB3C MSX2 MYCBP NAV3 NDUFV3 NES NSD2 NT5DC1 NT5E NUP50 OAZ2 PAG1 PANX1 PERP PLCB4 PLD1 PLD6 POLQ POU2F2 PPP1R15A PPP2R1B PRC1 PREX1 PRIM2 PRKAG2
PRKCH PTPRO RACK1 RALGPS2 RANGAP1 RASGRP3 RBPJ RGCC RIGI RRM2 RUFY2 RUNX3 SEMA5A SH2B3 SH3GLB2 SHC3 SHROOM3 SLC16A3 SLC25A4 SNX29 SNX29P2 SPG7 SPRY4 STEAP1 STEAP1B
STXBP6 SUN1 SVEP1 SYNPO SYNPO2 TAOK3 TFAP2C TJP2 TLE3 TRPM4 UBALD2 UBASH3B UPP1 USP53 ZNF235 ZNF655
